protein localization
Mus musculus, miEAA, miRPathDB GO Biological process mature

microRNAs (8):
mmu-miR-151-3p, mmu-miR-615-5p, mmu-miR-135a-5p, mmu-miR-1a-3p, mmu-miR-206-3p, mmu-miR-135b-5p, mmu-miR-133b-3p, mmu-miR-378b
